CD8+ T Cell Lung Mouse
Mus musculus, Enrichr library CellMarker 2024

Set type: marker genes of a cell type
Resource: http://bio-bigdata.hrbmu.edu.cn/CellMarker/

Genes (13):
- Gzmk (granzyme K)
- Thy1 (thymus cell antigen 1, theta)
- Ccr5 (C-C motif chemokine receptor 5)
- Tnfrsf9 (tumor necrosis factor receptor superfamily, member 9)
- Lag3 (lymphocyte-activation gene 3)
- Klrd1 (killer cell lectin-like receptor, subfamily D, member 1)
- Cd3e (CD3 antigen, epsilon polypeptide)
- Havcr2 (hepatitis A virus cellular receptor 2)
- Gzmb (granzyme B)
- Gzma (granzyme A)
- Cd160 (CD160 antigen)
- Klrc1 (killer cell lectin-like receptor subfamily C, member 1)
- Tnfrsf4 (tumor necrosis factor receptor superfamily, member 4)
